Organism: Drosophila melanogaster
Source: Gene Ontology annotations
Aspect: biological process
Evidence codes: IBA biological aspect of ancestor; IC inferred by curator; IDA direct assay; IEA electronic annotation; IMP mutant phenotype; ISA sequence alignment

Genes annotated directly (7):
- Eaat1 (Excitatory amino acid transporter 1): involved in, IC PMID:10704415; IC PMID:9664622; IBA
- VGlut (Vesicular glutamate transporter): involved in, ISA PMID:16378756
- aralar1 (aralar1): involved in, IDA PMID:33497735; IBA; IEA
- GC2 (Glutamate Carrier 2): involved in, IDA PMID:23850633; IBA
- MFS9 (Major Facilitator Superfamily Transporter 9): involved in, IDA PMID:38127757
- dmGlut (Dietary and metabolic glutamate transporter): involved in, IEA
- GC1 (Glutamate Carrier 1): involved in, IMP PMID:23850633; IBA

Shown not to apply (1):
- Eaat2 (Excitatory amino acid transporter 2): involved in, IDA PMID:15611131

GO term: L-glutamate transmembrane transport
The directed movement of L-glutamate across a membrane by means of some agent such as a transporter or a pore.
Identifier: GO:0015813
Parent terms: is a L-glutamate import; is a L-alpha-amino acid transmembrane transport
